Organism: Mus musculus
Source: Enrichr library miRTarBase 2017
Set type: experimentally supported targets of a microRNA
Resource: http://mirtarbase.mbc.nctu.edu.tw/

Genes (17):
Ap1s3, Arhgap32, Diras2, Foxk1, Gdpgp1, Gjc3, Lgr5, Lypd1, Npas3, Pdxk, Plxna1, Rgs9bp, Septin9, Sfrp1, Slc18b1, TNFRSF10A, Zfp488

Gene set: mmu-miR-3076-5p
